Gene list: chd4
Organism: Homo sapiens
Source: Harmonizome dataset GeneRIF Biological Term Annotations
Set type: biological term
Association: gene-biological term associations from literature-supported statements describing functions of genes
Measurement: association by literature curation
chromodomain helicase DNA binding protein 4. The product of this gene belongs to the SNF2/RAD54 helicase family. It represents the main component of the nucleosome remodeling and deacetylase complex and plays an important role in epigenetic transcriptional repression. Patients with dermatomyositis develop antibodies against this protein. Somatic mutations in this gene are associated with serous endometrial tumors. Alternative splicing results in multiple transcript variants encoding different isoforms. [provided by RefSeq, Jul 2014] (NCBI Entrez Gene Database, 1108)

Genes (8):
HDAC1, ANP32CP, MBD2, ZFHX4, CDH4, CHD3, CHD4, RNF8
